# cDC1 CD141-positive myeloid dendritic cell, lung

Organism: Homo sapiens
Source: Human Reference Atlas ASCT+B tables
Organ: lung

Gene markers (11):
- FLT3 (fms related receptor tyrosine kinase 3)
- CADM1 (cell adhesion molecule 1)
- FCER1G (Fc epsilon receptor Ig)
- CLEC9A (C-type lectin domain containing 9A)
- PTPRC (protein tyrosine phosphatase receptor type C)
- THBD (thrombomodulin)
- CORO1A (coronin 1A)
- C1orf162 (chromosome 1 open reading frame 162)
- CD53 (CD53 molecule)
- HLA-DRB1 (major histocompatibility complex, class II, DR beta 1)
- CLEC7A (C-type lectin domain containing 7A)

Protein markers (4):
CLEC9A PTPRC THBD XCR1

Located in: immune system of respiratory tract
